# hyporesponsive to tactile stimuli

Organism: Rattus norvegicus
Source: Rat Genome Database, Mammalian Phenotype annotations

reduced reflex action normally induced by touch or pain

Genes whose perturbation gives this phenotype (1):
- Ngly1 (N-glycanase 1): PMID:32259258

Identifier: MP:0005498
Synonyms: decreased pain responsiveness in tail flick test
Parent terms: is a hypoalgesia; is a abnormal response to tactile stimuli
